Compound: Trifluperidol
Species: Homo sapiens
Database: DSigDB
Evidence: PubChem bioassay activity

Targets (2):
- MTOR (mechanistic target of rapamycin kinase): Potency 13.0918 uM
- CYP2D6 (cytochrome P450 family 2 subfamily D member 6 (gene/pseudogene)): Potency 0.5012 uM
